Organism: Rattus norvegicus
Source: Gene Ontology annotations
Aspect: cellular component
Evidence codes: ISO sequence orthology

Genes annotated directly: part of, ISO (4):
- Csta (cystatin A)
- Ctsb (cathepsin B)
- Serpine1 (serpin family E member 1)
- Vtn (vitronectin)

Further genes annotated to more specific terms (10):
Plat, Timp2, Casp7, Serpinb6a, Klk8, Casp1, Mmp2, Serpina5, Xiap, Plau

GO term: peptidase inhibitor complex
A protein complex which is capable of peptidase inhibitor activity.
Identifier: GO:1904090
Parent terms: is a protein-containing complex
Child terms with annotated genes: protease inhibitor complex (11)
